Factor: CSDE1 (cold shock domain containing E1)
Organism: Homo sapiens
Source: ChIP-Atlas target genes
Method: ChIP-seq peaks within 1 kb of the transcription start site, averaged over public experiments; at most 1,000 genes are listed

Genes ranked by mean peak score (1000):
C1orf174 CCDC124 DYNC2I2 WDR74 AP1S1 ZNF473 VRK3 DNAAF3 LEMD2 CCDC174 QTRT2 CCDC191 SDCBP2 TPGS1 RSPH14 RNF139 UFD1 CDC45 NUP214 P2RX6 PRKCSH ODAD3 CXXC1 RSPH1 WHR1
DXO SIRT4 ZNF497 PIN1 POLDIP3 SLX4IP RFC5 TTC23L SPATA2 PPAN-P2RY11 PPAN HAUS5 RBM42 WFDC3 DNTTIP1 ACAP2 RAB36 CWC25 TPM3 DMWD FANCD2 RTF2 MED25 RFX1 IFT70B
MVK PES1 CFAP54 SYT5 TMEM9 MOB3A IZUMO4 THNSL1 PDE4A PRR3 GNL1 NAP1L1 METTL3 CDK5RAP2 C1orf159 ZBTB48 SLMAP SCYL3 LOC112694756 LENG1 MZF1 CACUL1 ZNF484 SSNA1 ANAPC2
EFTUD2 DNAAF19 PROSER3 HSPB6 TBL3 TM9SF4 NELFA KAT7 IPO11 MCM7 AP4M1 KLHL18 KIF9 HACD2 NAA40 PREPL CAMKMT UBE2O AANAT DNAJC16 SH3BP5L PSMB5 OXSR1 RHPN1 NOC4L
DDX51 HSP90B1 PTBP1 HMGCS1 RPL35A DRC9 BDP1 ZNF524 FIZ1 PIK3R2 AP2B1 TBC1D17 AKT1S1 CFAP36 CTU1 TAF12 TCTN3 HES4 PPP2R1A NUMA1 LRTOMT BCL2L1 STRIP1 TOR2A SMG7
ZNF324B MOCS3 DPM1 BAGE4 BAGE3 BAGE TAF8 VPS37B OXNAD1 DPH3 SZRD1 HSPBP1 PHOSPHO2 CFAP210 CHLSN TOR1A PEF1 TSLIG2 OVCA2 USP31 MEAK7 FBXW7 POFUT2 ORAI3 JMJD8
CCDC86 E4F1 RFC2 TP53BP1 SF1 KPTN SF3B5 PTPN13 RRM1 CPEB4 PRR14 NACAD FAM149B1 ECD MAPRE3 LRRC56 MOK KDM4A CSNK1G2 WIPF2 ENDOV PARS2 FZR1 PRPSAP1 DHX40
CRNKL1 CFAP61 C12orf57 NUP153 GHITM CBX5 ZSCAN5A TMEM91 B9D2 ZSWIM1 CCDC34 RLF NR1H3 ACP2 COPS3 C16orf46 ZC3H3 ZNF862 WDR54 C2orf81 POLRMT UBE2H JOSD2 USF1 NCOA5
CCPG1 PIERCE2 TMEM67 SSBP2 EBNA1BP2 CFAP57 MBD4 IFT122 SRFBP1 MRPL55 RPS27 DYNC2LI1 MLH1 EPM2AIP1 DHDDS FEM1A ZNF165 CDK20 ZNF184 PAK4 AHI1 CHCHD3 HECA BROX AIDA
ZNF649 IFT70A NDC80 METTL4 DYRK1B TMEM259 GARIN5A EMC10 DYNC2I1 CHURC1-FNTB CHURC1 CEP112 ZC3H10 CYTH2 TTC7A MCFD2 TCP11L1 UFSP2 CDK11B YJU2B FUZ PPP2R3B NDUFS3 KBTBD4 RNF32
SYS1 ZNF614 CALR3 C19orf44 BRCA1 EFHC1 CRADD THAP4 ATG4B YWHAE MIB2 TRIT1 MLF1 PUM1 RPL9 LIAS KNL1 ZBBX USP54 CFAP144 CSTPP1 APTX MORN4 NUDT18 HDAC6
MAGOH ITSN1 CRYZL1 DYRK3 MAN1B1 BRAF DLG4 ZNF615 STK11IP PICK1 VPS35L DYRK1A ZNF585A GTF3C4 DDX31 GTF2H3 EIF2B1 ASH1L SPATC1L MAGOHB BBS1 GTF2IRD2B KMT5C RPL13A CCDC30
PDCD6 KIF15 KIAA1143 TAF6 CNPY4 SLC25A3 CFAP263 RBM23 PRKAR1A SPTLC1 LETM2 SWSAP1 PTPN1 TMEM53 ARMH1 DSTN BFSP1 RNPS1 AP1G1 STOML2 SPN ANGEL1 RBM18 MRRF FDXACB1
CFAP68 TOMM40L RAB7A TRIAP1 FOXJ1 SLC25A53 DDX49 COPE SLC27A1 DPAGT1 CPLANE2 MRM3 GLOD4 ZNF768 PPP1R21 LOXL3 DOK1 CHMP4B GTF2IRD2 ZCCHC24 ITGB3BP EFCAB7 RRP12 UBXN2B CCDC59
CEP41 IFT22 CCDC74A PPIL4 U2AF2 SACM1L METTL25B ISG20L2 DAXX COQ7 HSPH1 METTL15 KIF18A RUNDC1 PTGES3L-AARSD1 PTGES3L NUDT2 KIF24 GPR107 NR3C1 RND2 CFAP418 B9D1 SGTA PPP1R11
PPP1R12B TRMT44 CTDP1 ACOX3 RBKS NDUFA5 BABAM2 FBXL13 ARMC10 PRR29 SNRPF JAM3 TRUB2 MICOS13 HSD11B1L COQ4 CIMIP6 CCDC184 MINK1 RALGAPA1 PPIL2 DYNC2H1 ZFAND2A SAXO1 RRAGA
FAAP24 CEP89 RNF141 ZNF335 CCDC167 TRMO CSTF2T RPS8 RUFY2 DCAF15 ZBTB21 NUCB2 MAFA IQCH AAGAB ZFP37 TM9SF1 YWHAQ HMGCR TRMT61B KATNIP HSDL1 GTF3C1 DNAAF1 SIPA1L1
ACAD9 TTC1 TSNAXIP1 TM2D1 RANBP10 TTI2 AIG1 UBXN6 FSIP1 POMZP3 TMEM234 EIF3I RANBP2 UVRAG MTHFSD HOMER1 SYVN1 XPO6 IQCC MAP3K7 ADPGK PDHX APIP SSU72 POLR2J3
SLC60A2 IMP4 VMA22 PSMC5 FTSJ3 NR2F2 TMEM231 PRMT5 PPM1E SHOC2 PGD BBIP1 SKIC2 NELFE AASDH TMF1 LRRC73 ULK4 RPA2 FBXO38 TPCN1 NAT14 DRC10 INTS8 LINS1
ASB7 ACTR6 LUC7L2 FMC1-LUC7L2 FMC1 RPIA PSMD5 RTL10 GNB1L ATAD3B ZNF426 PAK1 YIPF3 POLR1C EDF1 MFN2 OTUB1 PPWD1 NME7 CENPK BLZF1 TMX4 ELL2 TATDN1 PCF11
NDUFB9 ATAD3A GPAM AOPEP ZNF300 TFPT PRPF31 LZTR1 LOC390877 IFT172 GTF2F1 RINT1 UBR4 ZFPL1 CDCA5 NOP53 PRDM4 PODNL1 UQCC4 HSPA1L HSPA1A STXBP3 SIK3 SRSF7 SIVA1
NRSN2 ZNF613 TSEN2 SPHK2 GSTA4 MRPL10 LRRC46 TMEM208 FBXL9P DNAJB12 PELI1 PIH1D2 NKAPD1 LZTFL1 FAM53C CDC25C TMEM187 NEK10 HCFC1 ATP13A1 PGBD4 EMC7 CYP46A1 TXNDC17 KIAA0753
PRAME ZNF446 WDR4 DNAH7 RPS6KB2 MICOS10-NBL1 MICOS10 CELF6 ZDHHC7 YWHAZ REEP6 PCSK4 VPS37A PRKN PACRG FAM86B1 CNOT7 RAB11B TRMT2A RANBP1 CSDE1 SPCS1 GLT8D1 WARS2 TBX1
H4C15 H4C14 TADA2B CFAP184 NAPEPLD C1orf74 SLC35B1 POLL DPCD RACK1 CLCN3 OGDH NPHP1 FKBPL CDK11A MED20 DERL3 BYSL CARD8 SUPV3L1 POLG PEX11G CFAP43 ZNHIT1 TMUB2
PPIG PLOD3 CLBA1 H2BC12 H2AC12 BBS12 FBXL19 XAB2 SARAF RPLP2 MUL1 RAD23A CDC14A THAP10 MRPS21 LRRC49 ZNF181 ZBTB4 POLR2A ZNF688 ZBTB37 MTBP MRPL13 WIZ P4HA1
ZNF76 WDTC1 NUP155 ZNF74 ZC4H2 CLPB G3BP1 ATXN1L SNRPC RPS29 MNMIP1 DYNLL1 RPN1 TNPO3 TBC1D32 EIF2D ECH1 ZCWPW1 S100A13 MEPCE CHTOP WDR13 POLR3E EFCAB12 ARMC2
PSTK PINX1 C1D FAM185A LDAH DUS2 DDX28 GOLGB1 PHF19 USP17L5 USP17L30 USP17L29 USP17L28 USP17L27 USP17L26 USP17L25 USP17L24 SEMA4B PSMD8 CFAP298-TCP10L CFAP298 ZNF200 THAP7 NEMP1 L3MBTL2
ANKRD13C CCNL1 CATIP STX18 BRD7 RFX2 ING4 DDX39B RALB PGAP2 FAM76A MRPL4 MKLN1 SH3BGR NEK2 LCA5L CDK4 ELMOD2 DRC8 TSPYL4 DSE CDADC1 COG7 CCDC13 TMEM242
ZNF268 DYNLT2B PRMT3 CARS1 BTBD9 ZNF143 TPR POLD3 ODR4 NSUN4 TXNL4B DHX38 ADPRS POLR1F UQCRH LRRC41 ZNF721 PIGG PHTF1 THBS3 MTX1 DPP9 CBX8 AHCYL1 YIPF6
PRRC2A IPO4 COX18 NDUFA2 LRGUK IK FAM120B CFAP58 USP16 HMGN2 KICS2 POLR1H FBXL18 HMG20B UBXN11 SFSWAP ABCF2 THTPA POMT2 GSTZ1 FARSA CCDC90B DNAAF11 ELOVL5 CDC37
NICOL1 SEC24C CCNI ZNF593 C1orf232 MORF4L1 CMTR1 PAK1IP1 C6orf52 NME9 DAD1 PACRGL KNTC1 KLHDC10 ATP9B SS18L2 SEC22C DNAJB2 SLC25A36 SERP1 LEKR1 EIF2A RER1 MORN1 SPATA33
ARL13B ZNF594 TCTN2 INTU RFC1 BOD1 AGPAT5 PCIF1 BAG6 AARS2 POT1 TCTN1 ARFGEF2 SDF2L1 TREX1 CIPC STX12 COMMD8 MTF1 ANO10 PNRC2 MRPL2 KLC4 ILF2 H4C11
PAXBP1 KIFBP CYCS TMEM168 NDUFB2 TTF1 UBN2 TJAP1 FOXO6 ZNF350 SPATA7 MECR CEP350 RIMOC1 ATG5 AP1M1 CACYBP POR GABPB2 IPO8 CEP135 ZNG1E ZNG1C ABT1 MED15
HSP90AB1 ETFRF1 DNAI7 SNAI1 PRPF4 GPR137 CDC26 BAD TBCEL-TECTA TBCEL RNF5 CFAP410 AGPAT1 PSMC4 GALK2 DNALI1 IFT56 NBR1 SRSF3 MSMO1 CCDC107 TRMT10A SRPRA MTTP TRMT5
SLC38A6 MRPL40 HIRA FAM204A CEP152 EIF2S2 ZBED5 KNSTRN DCP1B CCDC146 RNF40 RAD18 CFAP119 TMEM183A PRKRIP1 XRCC1 PINLYP TSPAN31 ILRUN GAGE2C GAGE2B GAGE2A LMAN2L KAT5 CASC3
ARIH1 SLC25A46 ITFG2 TMEM120B NOP9 DHRS1 PPP6R3 PWP1 TOR3A PTPA HIRIP3 CRAT RXRA RIN1 AXDND1 UBE4A EFHD2 DNAJB4 AGTRAP GP1BB GMNN LANCL2 CZIB TMED10 MRPS2
PIERCE1 LMTK2 SIRT2 NFKBIB DNAJC25-GNG10 DNAJC25 DEDD C22orf39 TIGD4 PAF1 LAPTM4A CIMIP5 ARFIP1 ZNF280A PRPF6 GRWD1 XRCC2 RBL1 CYB561 RPL18 RPF2 NUP42 PARD6A CFAP20 ACD
SHLD1 MMUT CENPQ NUFIP2 COQ9 CIAPIN1 CDC5L ZNF501 OIP5 NUSAP1 METTL26 ELAPOR2 MORN2 DHX57 ERICH2 UFC1 KHDC4 STRN4 LYRM4 FKRP FARS2 EML2 ZNF26 VTA1 TOP3B
NMBR GTPBP10 FHAD1 MPZL3 ASAH1 ZNF18 GEMIN8 DARS2 CENPL AK2 STX4 CACTIN ATXN7L2 COPS8 SENP2 ANP32E SAP30BP RECQL5 MYADM EMC4 SPICE1 SLC35F5 HMGN4 GAN TULP3
METTL1 EEF1AKMT3 IFT81 CYP51A1 TRAK1 GPN1 CCDC121 BRMS1 RAVER1 HNRNPL SPATA4 RPL5 POLA1 RPP21 IFT57 GTF2B RAB5A EFHB SWI5 GOLGA2 SRSF1 CEP164 TRIP4 ZBED8L CYC1
